Gene list: ligand-gated ion channel activity (GO:0015276)
Species: Caenorhabditis elegans
Database: WormEnrichr library Coexpression Predicted GO Molecular Function 2018
Set type: genes predicted for the term from their co-expression with genes already linked to it

Genes (200):
shk-1, lgc-58, lgc-41, aex-3, mec-2, unc-49, dgk-1, unc-80, tyra-2, clip-1, ncx-4, daf-37, nmr-1, irk-1, egl-2, dop-2, lgc-46, acr-12, acr-19, kcnl-3, cha-1, flp-7, lgc-56, nhr-258, dyn-1,
plc-1, cdkl-1, avr-14, rab-37, jnk-1, che-7, amt-3, gar-3, ser-2, trk-1, dop-3, mec-17, exp-2, tyra-3, npr-27, unc-13, gbb-1, kvs-2, egl-47, unc-47, tig-2, tom-1, cat-1, acc-4, acr-15,
dop-1, kcnl-2, sulp-1, flp-9, klu-1, cpna-5, ugt-56, snt-4, slo-1, snt-1, npr-3, ccb-1, aat-5, glc-4, ubc-17, lgc-30, mec-4, unc-77, tmc-1, flp-1, inx-1, gpcp-1, cpna-4, T08G11.3, deg-3,
lim-4, gpa-3, H10E21.5, unc-104, twk-43, tpa-1, mec-7, unc-7, gnrr-4, F21D12.3, mod-1, glr-1, gpa-2, cmk-1, unc-58, cho-1, kvs-3, capa-1, pitp-1, pde-1, F43C9.2, daf-38, klp-4, lgc-38, mps-1,
ptl-1, sbt-1, dop-5, unc-18, npr-4, kcnl-1, dhhc-11, klu-2, abts-3, gbb-2, npr-16, cal-4, egl-36, egl-21, twk-3, klp-13, npr-18, mgl-3, aex-6, dat-1, tbc-16, ckk-1, ida-1, snt-7, sad-1,
tbc-8, unc-43, unc-2, unc-8, lgc-57, sra-12, marc-5, eat-4, acr-14, egl-3, kin-29, unc-86, cest-19, unc-9, ubc-21, glr-3, snt-3, glr-5, gar-2, pdfr-1, mec-10, ckr-2, F26E4.3, trp-1, syd-1,
gar-1, lgc-39, glc-3, lron-14, flp-18, acr-2, scd-2, twk-17, twnk-1, pde-4, unc-25, flp-11, gpa-14, lgc-4, npr-26, F10E7.9, M03C11.1, trp-2, mec-3, daf-7, slo-2, tax-6, rab-3, cka-2, unc-10,
tbc-18, arrd-17, ncx-5, gpa-7, seb-3, unc-14, unc-36, cdk-14, kcc-2, npr-28, mec-1, lgc-55, tag-180, mapk-15, twk-29, pag-3, shl-1, unc-103, kvs-1, shw-1, lev-1, kcnl-4, ser-7, egl-23, sta-1
